# Pneumococcal Infections

Organism: Homo sapiens
Source: DisGeNET, all sources
Class: Disease or Syndrome

Score 0.3 or more (1):
- TIRAP (TIR domain containing adaptor protein)

Score below 0.1, mostly text-mined (84):
CRP, IL10, NLRP3, IL6, MBL2, TLR2, TLR4, IFNG, IL1B, PTAFR, TNF, SPDYA, CASP1, EEF1A1, GAPDH, IL17A, VWF, IL22, AGTR1, BMAL1, STS, CD14, CSF3, DLD, ENO1,
ESR2, FCGR2A, FCN2, FLT3LG, FN1, HIF1A, IFNA1, IFNA13, IFNAR1, IGHA1, IGHG3, IL1A, CXCL8, CXCL10, ITIH4, LCN2, LTA, SMAD7, CD99, MPO, MUC1, MUC5AC, TONSL, NT5E, PIK3CD,
MAPK3, PTX3, SARS1, CCL2, CCL5, CXCL5, SELP, SELPLG, SPP1, VCAM1, PER2, AIM2, CLOCK, FSTL1, IL37, IL17B, PYCARD, ICOS, TBX21, NOX4, IL20, IRAK4, TLR7, IL17D, SARS2,
SBNO1, MYDGF, IL22RA1, NFKBIZ, COLEC11, TSLP, IL31RA, IL27, CCR2

UMLS: C0032269
